Gene list: EXTRACELLULAR SPACE
Species: Homo sapiens
Database: Enrichr library COMPARTMENTS Curated 2025
Set type: proteins located in a subcellular compartment
Resource: https://compartments.jensenlab.org/Search

Genes (1000):
MUC16, CARD11, CXXC1, KRT71, PTPRU, CPNE9, HDHD2, SERPING1, SLC6A19, PLPP1, SNF8, GALNT15, COLEC11, MYH3, GDF2, RAP2B, IL6, FTH1, ASAH2, GNL1, CPA1, STK25, CLIC3, SERPINA5, RPS29,
DDI2, MLPH, PRSS57, SPRR3, CHRDL2, TAFA4, ADGRV1, SEC13, CAND1, IL16, ADCY1, TFRC, ITIH1, LRRK2, CHIA, LCK, RARRES2, AGR2, PLXNA1, TECTA, SECTM1, MASP1, PLA2G7, BHMT, ALDH8A1,
SCARB2, ITGA4, MICOS10-NBL1, HAPLN3, LAMTOR3, ATP6V0A1, FGFBP1, ALAD, FAT4, MTHFD2, DIP2B, SCGB1A1, LSP1, BAG6, MSMB, RNF103-CHMP3, SRPX2, SLC12A9, GSTCD, PECAM1, DEFA5, FLT1, DEFB131A, ACOD1, AQP2,
NSUN2, RPS11, MSMP, SERPINI1, APOF, ANXA1, COLEC10, CCN5, VPS13D, XYLT1, ODAM, DYSF, TREH, ZG16B, IGFL2, VEGFB, FKRP, SMPD1, YWHAQ, GOLM1, RALB, AQP5, ADA2, GALNS, SPINK1,
SLC23A1, CFI, EDIL3, PDIA6, NAAA, PGM2, ATP6V1A, PSME1, HSPA4, VASH1, CTRL, VASN, TUBB8, CUL4B, LGMN, RUVBL2, TTF2, STX2, NRG1, KRT10, GUSB, SUB1, PAFAH1B1, TSPO, SCIN,
CA2, BPIFA1, CLEC18A, SEMA4C, RAB8A, PAICS, VDAC1, MYH11, SLC6A14, DYNC2I1, KRTDAP, TMEM52B, ARF6, RPL23A, ENOX2, RPL39, CCL3, TMC4, COASY, CD63, CDHR2, CPNE4, RAB2B, LYZL4, PDIA4,
EPPIN-WFDC6, PCBD1, HMGN2, SRSF7, NUDT9, HBE1, CTNS, RHOB, RNASE7, ENTPD5, PF4, GAA, CTRB1, BCAM, ANXA5, NDUFA2, VPS50, STX4, APP, COL1A2, ANGPTL4, DUOX2, SLC13A3, MARCKS, SEMA5A,
GLB1, HINT1, SAT2, PTPN23, IGFBPL1, GCG, CCT3, PATE2, CRK, PKHD1L1, ARPC5, CEP164, PRKRIP1, ANXA3, CD79B, FGF9, TNFSF4, SLC5A10, KPRP, MMP2, HSPA9, SOAT1, WNT5A, CALCA, TMPRSS11D,
ZNF160, PRSS22, ENPP2, HSP90B1, PCSK2, PRSS3, CHCHD3, ENDOD1, CEACAM16, ERAP1, LYPD8, SIAE, HNRNPA2B1, ADAMTS3, FGF22, TMPRSS11B, GNRH1, ANPEP, WIZ, YES1, FXYD3, GNAQ, CAPNS1, HEBP2, CD37,
SCNN1G, MYDGF, DNAJC3, PGK2, H2BC14, DEFB4A, GP5, REG3A, TCN2, SH3BGRL3, GNB2, PRKAR2B, PA2G4, MYCBP2, PLBD1, SCEL, AHNAK, HMGB1, CFL2, PSMD3, PARP4, FGF13, CRH, IQGAP1, DEFB103B,
H2AC7, RAB33B, RPL23, SPINT1, TF, SLC7A8, SLC22A11, TNFRSF8, EXT2, RAB7A, CRHBP, WNT4, RPS3, PPIB, DARS1, DMXL2, SCG2, SSBP1, ADGRB1, MYL12A, MGAT5, KRT27, C1GALT1C1, LGI1, DEFB132,
ANG, CARTPT, LCN1, CDH15, THY1, PGC, GPR155, CXADR, PSMB4, CDK1, SIL1, VAMP5, ROBO4, GALP, PLBD2, TAC4, CLEC3B, ITGB7, MMP8, SLC12A3, SLIT2, SPAM1, SPOCK1, MYO5A, TLE2,
HPGD, DNAJC9, DERPC, LUZP1, SCAMP3, KLKB1, ACTN1, TAFA3, PDZK1IP1, DRC9, PLA2G1B, CTSK, CHIT1, RAB1A, ARL8A, ACE, PDE4C, KRT16, ENO3, FSCN1, UGP2, BTC, FABP1, ATP6V0A4, DPEP1,
CPNE7, MYO5B, RENBP, ANXA4, CHMP2A, DDB1, ALYREF, SCGB2A1, STAG3, EGF, SLC19A1, PFKL, SLC44A2, SLC26A4, BCAS1, ATP6V1C2, TSTD1, TMEM98, H2BC12L, DAG1, IGFL1, CCT2, RAB17, PRDX5, SULF2,
LRRC4C, RAB4A, FBN1, SLC16A1, SRGN, GSTP1, CBR1, KRT34, KLK11, C1RL, IL22RA2, HLA-DRA, GPNMB, RSL24D1, APPL1, ARHGDIA, CCT4, ACTG1, MFGE8, ALDH3B1, IL1A, BPGM, CALB1, IL7, ERMN,
ACD, IL13, ERBB3, RPS8, LRRC57, FSHB, NAPSA, IFI35, CXCL12, PRDX2, FAU, RPS28, VGF, PRCP, GET3, ACTR3, TKFC, ABCC1, ITGA1, CEP250, IL26, SCRG1, HPD, CTRB2, GHRL,
MIA, CS, CTDSPL, SCGB1D1, CES3, NPRL3, DPYS, ADCYAP1, POTEJ, PARK7, IL3, FBF1, PRKAG2, FAM20A, LAMP2, AHSG, XYLT2, UBB, DOP1B, SLC5A1, RPL31, LDHAL6A, TAX1BP1, CTSB, NPNT,
TAFA1, LPL, GSTT2B, AP1M1, SNX9, GPD1, TAF6L, TOMM70, S100A13, FRK, RBP3, PTX3, ALDH7A1, CDH11, GALNT3, IDH1, WFIKKN2, MYO1B, FSTL1, AKR1B1, CHEK1, ABCB6, DEFB1, GPT, IGFL3,
UBE2D2, PCDHGB5, PGAP1, CUL3, CYSRT1, GPD1L, KRT74, NDNF, RAB9A, GCNT3, BMP7, FUT2, LAD1, YBX1, GGTLC3, FTCD, TGM4, DIPK2A, PDCD5, SLC26A2, KRT35, ACE2, PARD3, BCR, ARF4,
APOL1, MOB1A, AREG, GRB2, CST2, PCSK9, BAX, H2BC11, CSTA, RASAL3, ABCB1, FLNB, NDUFAB1, IL1B, GP6, CANT1, KIFC3, IL12A, ENPP4, RPS5, TBC1D21, NRP1, ACTN3, TUBB4A, PTN,
FAM234A, ATP8A1, IL15, ATP6V0D2, MGAT4A, RPL14, SHH, SCNN1B, FXYD2, GATM, ALDH1A1, ARMC3, DLK1, EIF4A1, LRG1, UBA1, CA4, LMNB2, AZGP1, UPB1, S100P, NUDT5, SLC9A1, QDPR, LY86,
CST3, NUCB1, ICAM1, ERFE, CD274, CRISP3, GABRB2, AOC1, KLK14, AASDHPPT, LOXL1, SCGB3A1, SFT2D2, CRIPTO, ALCAM, EEA1, APOC1, REXO2, ANGPT4, HPRT1, ABCB4, SPOCK3, CDKL1, NAGK, PACSIN2,
HMCN1, RAB5B, HNMT, ALDOC, CDH17, LIPF, GPX3, STK26, INSR, PROS1, RNASE6, RPS19, YWHAE, SSC5D, LGI3, PCSK1, TMEM256, PLA2G10, UBXN6, ALDH1L1, FGF1, SH3BP4, GLE1, ARPC1B, CCN4,
CBR3, SDCBP2, LIPI, FGF10, PIK3C2A, CPVL, FCER2, JUP, CSTB, DNM2, SOD1, TNNC1, STK11, C1QTNF4, KCTD11, ADIPOQ, DDX19B, H2BC12, EEF2, ABCC11, CPNE3, ABCA3, SEC14L2, ATP6V1B2, MYL12B,
S100A7, PSCA, UEVLD, ARL6, COL3A1, BEND7, ALKAL2, ZNF446, JADE2, DKK2, CST7, MBD5, PPP1CB, APOC2, ANKFY1, TMC8, ZNF114, GPC1, S100A11, AGA, STOM, MYO1D, PRTG, IL17D, TBC1D10A,
POMC, ITGB1, TWF2, IL11, IFNAR2, SLC39A5, SLC9A3, PPP1CA, PLA2G2A, PSMA5, ANGPT2, BLVRA, KIF12, RHOF, SCUBE1, EFEMP1, KIT, VCAM1, RHOC, FREM2, MERTK, ZBED3, ZP3, KRT76, FRMD4B,
PSPN, FUT6, GDPD3, CBLIF, KRIT1, CXCR4, RPS9, CAPN2, IL31, KRT72, CYP4A22, TPT1, NAGA, LGALS9, GART, CRNN, NCSTN, SULF1, CAMK4, GSTA2, CMBL, GGCT, ELANE, ACTR1B, PRSS23,
IL18, TMPRSS4, FERMT3, MITD1, ZDHHC1, OLA1, B3GAT3, SYNGR2, TSPAN8, CD81, NCCRP1, CHMP2B, BTG2, SORD, KRT18, PGLYRP2, PKD1, DEFB4B, SELENOS, UBL4A, CCN6, PDGFC, HJV, HAMP, A2ML1,
TARS1, BPTF, AMH, H2AC1, NMI, GARS1, FGF23, ERO1A, STAMBP, GALM, SYTL1, ACSM1, PACSIN3, WNT3A, BLVRB, AMN, TMPRSS2, PTPRS, PPFIBP2, TOR1A, TAFA5, NPPC, FETUB, ENPP6, UBE2G1,
SPX, STX3, EGFR, NRG3, RAB27A, GNG7, NCAPG, CTHRC1, CD86, UBA52, KRT15, CDHR5, UCMA, IQGAP2, UXS1, KLK8, PLD3, NIT2, SMOC2, ACLY, LILRB4, COPS2, HSPA2, LAMA1, MDH2,
BMP6, PLXDC1, IL34, NME2, PPIA, AIMP1, FLOT2, TTBK2, TRMT10A, CYTL1, UPK1B, TTR, HGD, SCNN1A, NIPBL, POLGARF, LIPH, LRIG3, TGFBR2, SNCA, DDAH1, RPL34, FOLR2, MTMR2, CDH13,
LOX, ARPC4-TTLL3, ALK, EPCAM, CUBN, ACY1, CD9, TSPAN3, COL25A1, RNASE3, PYDC1, RNASE4, ARPC2, ADM2, PCBP1, PRKD2, RPS14, IL21, FRMD7, SOSTDC1, CP, AMBP, PRH2, TMC5, PABPC3,
F13A1, PNLIP, STC2, HSPA5, PDCD10, GIPC1, HPX, RNASE1, SQSTM1, VPS37C, FAM168B, FGF8, N4BP2L2, MINDY4, GPRC5B, PTGR1, PGAM2, RAB5A, ITIH4, SAA4, TNFRSF11B, ARHGEF12, PRKAR2A, RHCG, H2BC5,
TOM1L1, LOXL2, MACROH2A1, SIRPA, PTHLH, DAAM2, MAN2B2, CCT8, GAPDH, CXCL16, YWHAZ, QPRT, FGB, DEFA1, ITGB2, ITGB5, EPPIN, CCT6A, UBE2V1, KRT78, MVP, CRYL1, QSOX1, TEKTL1, CST1,
LMAN2, LECT2, ARTN, CHST14, APOC4, ANKRD44, EPHB1, LALBA, PLAA, NPC1, PCYOX1, RPS27A, ELFN2, XPNPEP1, FAH, DCXR, RAB10, PTPRR, KPNB1, SPTBN4, CRLF1, CXCL17, SCN10A, KRT83, NUMA1,
TOX4, PMEL, EPN3, PPIC, BPNT1, DSC3, RPL27, STK4, ATP6V0D1, GPM6A, PDXK, GLOD4, DEFA1B, KRT73, MOB1B, PPL, AGRP, SLC5A12, SFRP2, SLURP2, RBP5, ATAD2, HIRA, KIF3A, SLC27A2,
PATE4, COPS3, VWA2, NCKAP1L, NENF, TNFRSF6B, PRKCI, PDZK1, CD248, DEFB103A, HMGB2, PLA2G6, ADH6, DBH, XPNPEP2, UPK2, CTSS, ARSG, RAB11A, NEDD4L, PDCD6IP, NID1, VPS37B, ATP1B3, RPL26,
KRT28, NCOA5, PCBP3, CCT5, PDIA3, SRI, LIPC, EHD2, PIBF1, LY75-CD302, PDE8A, ACTC1, ASAH1, HSPA13, VAMP8, TXNDC16, TEKT3, TMPRSS6, SCRN2, YWHAG, EVPL, PLEKHH3, JAM3, LCAT, NKX6-1,
ACTG2, LAMTOR1, H2AZ2, DNASE1, MUC13, CTNND1, OAZ3, CLTCL1, TMC6, CSF2, ASL, LOC102724197, SLC12A1, PODN, FUT3, RPSA, OPRPN, PDCD6, BMP10, SCAMP2, LILRB2, CTDSP1, AXL, NAGLU, CXCL3,
TG, SNX18, FSTL3, ADAM9, FABP5, TSG101, LOXL3, CHMP1A, IL9, NODAL, GLUL, ABHD14B, KRT24, MON2, CCL26, CRTAP, EREG, GC, MSTN, PSMB6, CEACAM6, RAI1, FNDC4, ATP5F1A, VPS35
